# GO0043588 skin development

Organism: Rattus norvegicus
Source: miEAA, miRWalk GO mature

microRNAs (3):
rno-miR-133a-3p, rno-miR-29b-3p, rno-miR-7a-5p
